# LUBAC complex

Organism: Xenopus tropicalis
Source: Gene Ontology annotations
Aspect: cellular component
Evidence codes: IBA biological aspect of ancestor; IEA electronic annotation

A ubiquitin ligase complex that catalyzes linear head-to-tail polyubiquitin conjugation on its targets. In human the complex consists of RBCK1, RNF31 and SHARPIN, and has an MW of approximately 600 kDa, suggesting a heteromultimeric assembly of its subunits. LUBAC stands for Linear Ubiquitin Chain Assembly Complex.

Genes annotated directly (2):
- rbck1 (RanBP-type and C3HC4-type zinc finger containing 1): part of, IBA
- rnf31 (ring finger protein 31): part of, IEA

Identifier: GO:0071797
Parent terms: is a ubiquitin ligase complex
